Increased Retina Apoptosis MP:0030005
Mus musculus, Enrichr library MGI Mammalian Phenotype Level 4 2024

Set type: genes associated with a phenotype
Resource: http://www.informatics.jax.org/

Genes (42):
Adrb2 Asrgl1 Atoh7 Atp1b2 Bhlhe23 Bmpr1b C3ar1 Cacna1f Cerkl Cngb3 Rho Ercc1 Fam161a Fasl Fos Foxn4 Fzd5 Gpr75 Hcar1 Hsp90aa1 INS Kcnv2 Kidins220 Lamb2 Map3k1
Mertk Msi1 Neurod1 Nr2e3 Optn Pdgfrb Pou4f2 Prph2 Sdccag8 Sema4a Slc4a3 Stk38 Syne2 Tub Tulp1 Uchl3 Xrcc5
